Gene list: vprbp
Species: Homo sapiens
Database: Harmonizome dataset GeneRIF Biological Term Annotations
Description: Vpr (HIV-1) binding protein.  (NCBI Entrez Gene Database, 9730)
Set type: biological term
Association: gene-biological term associations from literature-supported statements describing functions of genes
Measurement: association by literature curation

Genes (12):
TP53, UBR5, TERT, SLX4, SQSTM1, CUL4A, NF2, MAP1LC3B, DCAF1, DDB1, RBX1, AKT1
